Gene set: PMC2677387__F1
Species: Homo sapiens
Database: Harmonizome dataset PFOCR Pathway Figure Associations 2023
Description: mTORC1 activation by nutrients and growth factors (Pathway Figure Optical Character Recognition, )
Study: PMC2677387
Link: https://pfocr.wikipathways.org/figures/PMC2677387__F1.html
Set type: pathway

Genes (7):
PTEN RHEB MTOR TSC2 TSC1 RICTOR MLST8
